Organism: Mus musculus (genes given as human orthologs)
Source: Harmonizome dataset MPO Gene-Phenotype Associations
Set type: phenotype
Association: gene-phenotype associations from phenotyping studies of knockout mice
Measurement: association by various assays depending on phenotype

Genes (141):
ADORA3, ALOX5, ALOX5AP, ARHGAP15, ARHGEF1, ASXL1, B4GALT1, BCL2A1, BCR, BTK, C3AR1, C5AR1, CAPG, CAV1, CCL13, CCR1, CD14, CD44, CD47, CD69, CDH5, CEBPE, CHI3L1, CLCN3, CLEC6A,
CLEC7A, CMKLR1, CSF3, CSF3R, CTSC, CTTN, CXCL6, CXCR2, CYBA, CYBB, DOCK2, EDIL3, ELANE, ENTPD1, FASTK, FCGR2A, FFAR2, FGG, FLOT1, FPR1, FPR2, FUT7, G6PC3, GBP5, GIT2,
GJA1, GNAI2, GSN, HCK, HSPB1, HVCN1, ICAM1, IL13, IL17RA, IL18, IL1R1, IL6, INPP5D, ITGAL, ITGAM, ITGB2, JDP2, KIT, KMT2E, LBP, LCP1, LGALS3, LSP1, LTB4R, LTB4R2,
LY96, MDK, MIR223, MMP28, MMP9, MPO, MPP1, MYD88, MYO1F, NCF1, NCF4, NCKAP1L, NLRP12, NLRX1, NOD2, NOS1, NOS3, NPR1, PADI4, PDE4B, PDE4D, PGLYRP1, PIK3CG, PIK3R5, PILRA,
PLA2G10, PLAC8, PLAU, PLAUR, PLD2, PRAM1, PREX1, PRKCD, PTN, RAB27A, RAC2, RAP1A, RASGRP4, RELB, ROCK1, S100A9, SELE, SELENOK, SELL, SELP, SELPLG, SERPINB1, SFTPD, SIGLEC9, SLAMF6,
SLC37A4, SMAD3, SSTR4, ST3GAL6, ST6GAL1, STAT6, STX11, SYK, TAX1BP1, TICAM1, TLR4, TNF, TPSAB1, TRAF3IP2, TRPM2, WDR1

Set: abnormal neutrophil physiology
abnormal function of the immature or mature forms of a granular leukocyte that in its mature form has a nucleus with three to five lobes connected by slender threads of chromatin, and cytoplasm containing fine inconspicuous granules and stainable by neutral dyes (Mammalian Phenotype Ontology, MP_0002463)
Link: http://www.informatics.jax.org/searches/Phat.cgi?id=MP:0002463
